# ZNF7 (zinc finger protein 7)

Organism: Homo sapiens
Source: ChEA3 tissue library, upper GI
Content: genes co-expressed with the factor in samples of this tissue

Co-expressed genes (300):
SCIN, SYT14, ZNF26, FADS3, PCDHB1, CACNA1A, RIC8B, SLC2A4, ZNF268, RP11-93O17.2, PLD5, PRRG3, MYOG, TRIM41, GPM6A, SHOX, RP11-229P13.2, AC006509.7, WIPF3, ME2, TTC39C, OSBPL6, DCD, MIA2, SRGAP1,
SLC3A1, PPARA, MIXL1, RP11-617J18.1, RP11-290O12.1, TPH1, TRABD2A, PCNX2, NTNG1, PLEKHA3, MSR1, ZNF280B, GCNT4, GTF2IP13, PCDHGA10, PPM1N, SDC3, NR6A1, CDIN1, PLA2G4C, ZNHIT1, SLX4IP, RP11-179A10.2, L2HGDH, AVL9,
SLC60A2P1, ZNF397, ARID3A, SLC30A7, ADAM17, RP11-354K4.1, TTC19, ATAD3C, RP11-484L7.1, TMEM106B, USP8, LCMT2, RP5-994D16.11, SLC13A5, SCYL3, ZNF70, PLCE1, RIT1, IREB2, OR9Q1, BICC1, SPATA17, GRIN2A, RP11-325O24.5, RPSAP48,
SIX3, ARHGEF26, PRCP, RP11-154D6.2, APOOL, HEPACAM, MMAB, NABP1, USF1, HMGN1P14, GBP1P1, WDR43, AC000367.1, RP11-694O4.1, SULT1A1, NPM1P40, ZBTB20, GIGYF1, CCNI2, YIPF4, HS3ST1, SPATA4, RP11-628J14.1, ZNF426, UBE2W,
RDH11, RP5-928E24.4, SENP5, LMOD3, UBXN6, CARD8, PTEN, KLLN, GABBR2, CHST12, UGT2B11, SINHCAFP3, MIMS1, RP11-38O23.4, CTD-2299E8.1, NEUROD2, CTD-2062F14.2, GSTM3, RP11-24B13.2, ZNF414, AC008810.1, AL135745.1, PARD6B, RIC3, GDPGP1,
CRB1, ZNF83, PGBD4, HTATSF1P1, SLITRK2, KAT7, LRTM1, EYA1, FAM107A, CPEB1, CADPS, FGF8, ZNF100, NMD3, RPGRIP1, KLHL34, COX7B, KCNJ3, SOCS2, TNRC6B, FBXL18, TMTC3, PIAS2, MTO1, BAP1,
SCAND2P, LYPD4, APOBEC3D, TULP4, TTC39B, MACC1, GMFB, MAFF, RNASEH2B, SRSF6, TIMM50, TFDP2, BTN3A2, RP11-480O10.2, ANKRD1, ADH6, HNRNPA1P54, AC109486.1, ESRRB, SENP7, BROX, MTHFD2P1, HS3ST3B1, TNFRSF13C, PLA2R1,
RBM22P2, FAM124A, ITGAX, FOXP1, CDH6, GJD2, RP11-334E6.2, MIX23, SLC24A2, CNNM2, NOG, LYRM1, HSPA4, BMPR1B, SAG, NKX3-1, RP13-93L13.2, FGF12, RILPL1, B3GAT2, PDK1, SRGAP2B, CHMP3, PSMB9, LRRC69,
RP11-217O12.1, ZBTB8B, CAMK2B, DPPA4, ZNF688, EEF1A1P31, ATP5F1A, RP3-455H14.1, RP13-643D4.1, RP11-358L22.2, RPS3AP46, PAX5, ZSWIM1, CNTLN, RGS16, FBXO15, KIAA1210, ZNF302, RP11-113I24.1, ORC6, PTGIR, PCDHA5, CPB1, DPP6, ZNF121,
ASB8, GPR35, PDGFA, SPG7, MRPS23, RAD51C, TTC7B, UBE2D4, MTND1P23, KANK1, RAD54L2, MAST4, BCDIN3D, BZW1, WDPCP, CYP4F9P, BTBD7P1, RPS14P4, PA2G4P1, KPNB1, CNOT7, EFR3B, GDAP2, ZC3H11D, CHST5,
USP28, CNKSR2, POLR1C, MAEA, TRBVB, SLITRK4, GPR85, MAB21L3, SCLY, RP11-22C8.1, AF111168.1, RAD52, ST8SIA1, SPPL2A, KLHL7, RP11-536C10.14, CCDC169, REX1BD, TMEM212, BTBD9, SFI1, SP100, ADD2, C2CD3, TTPAL,
FBXO33, FCRL5, OPHN1, LMO3, SHH, MYO15A, SEZ6, CDC42SE1, IRF2BPL, ASB3, ZNF557, CA14, RP11-451G4.2, EIF3KP3, SLC25A48, DCUN1D3, CFAP69, SNRPBP1, EMX2, TRAF3IP2, RP11-274M17.1, ZBTB8A, MLLT3, GNRHR2, NUDT6
